Organism: Mus musculus
Source: Mouse Genome Informatics, Mammalian Phenotype annotations of single-gene genotypes

Genes whose perturbation gives this phenotype (4):
- Dmp1 (dentin matrix protein 1): Dmp1<tm1Mis>/Dmp1<tm1Mis> PMID:18573980
- Dspp (dentin sialophosphoprotein): Dspp<tm1Kul>/Dspp<tm1Kul> PMID:22934831
- Ibsp (integrin binding sialoprotein): Ibsp<tm1Jeau>/Ibsp<tm1Jeau> PMID:23183644
- Tnn (tenascin N): Tnn<tm1b(KOMP)Wtsi>/Tnn<tm1b(KOMP)Wtsi> PMID:33552067

Further genes annotated to more specific terms (29):
Alpl, Ank, Ano5, Antxr1, Cdkn1a, Ctsk, Ctsl, Dcn, Ednra, Ifng, Il10, Il12b, Il4, Inhba, Itga11, Lef1, Msx1, Nfe2l2, Nfic, Notum, Pax9, Pfas, Postn, Sack1h, Sh3bp2,
Slc39a13, Smpd3, Tnf, Wnt10a

Phenotype: abnormal periodontium morphology
any structural anomaly of the specialized tissues that both surround and support the teeth, maintaining them in the maxillary and mandibular bones; it consists of four principal components: the gums (gingiva), periodontal ligament, cementum, and alveolar bone proper
Identifier: MP:0030131
Synonyms: abnormal periodontal structures
Parent terms: is a abnormal mouth morphology
Child terms with annotated genes: abnormal periodontal ligament morphology (12); abnormal cementum morphology (6); abnormal alveolar process morphology (24); abnormal gum morphology (3); periodontal pocket (2)
